Organism: Caenorhabditis elegans
Source: WormBase phenotype annotations

Genes whose perturbation gives this phenotype (3):
- atl-1 (Serine/threonine-protein kinase ATR;non-specific serine/threonine protein kinase): (RNAi) WBPaper00026962
- rpa-1 (putative replication factor A 73 kDa subunit): (RNAi) WBPaper00026962
- wrn-1 (ATP-dependent helicase wrn-1): (RNAi) WBPaper00024206

Further genes annotated to more specific terms (9):
anr-7 dvc-1 endu-2 F48A11.7 kqt-2 mcm-5 mcm-6 mcm-7 ubxn-3

Phenotype: hydroxyurea response variant
Animals exhibit variations in the response to the addition of hydroxyurea compared to that observed in control animals. Hydroxyurea stops DNA from being replicated.
Identifier: WBPhenotype:0001878
Parent terms: is a drug response variant
Child terms with annotated genes: hydroxyurea hypersensitive (9)
